# carboxylic acid transmembrane transporter activity

Organism: Candida albicans SC5314
Source: Gene Ontology annotations
Aspect: molecular function
Evidence codes: IBA biological aspect of ancestor

Enables the transfer of carboxylic acids from one side of a membrane to the other. Carboxylic acids are organic acids containing one or more carboxyl (COOH) groups or anions (COO-).

Genes annotated directly: enables, IBA (4):
- JEN2 (Jen2p)
- GIT3 (Git3p)
- JEN1 (Jen1p)
- GIT4 (Git4p)

Further genes annotated to more specific terms (72):
AGC1, AGP3, ALP1, ATO1, ATO10, ATO2, ATO5, ATO6, ATO7, ATO9, AVT1, AVT4, AVT7, BIO5, CAALFM_C106510CA, CAALFM_C106980CA, CAALFM_C107820WA, CAALFM_C200550WA, CAALFM_C202580WA, CAALFM_C202790CA, CAALFM_C207580WA, CAALFM_C302620CA, CAALFM_C302870CA, CAALFM_C303230CA, CAALFM_C305380WA,
CAALFM_C305460WA, CAALFM_C307850WA, CAALFM_C402080WA, CAALFM_C402510WA, CAALFM_C403700WA, CAALFM_C404250WA, CAALFM_C501470CA, CAALFM_C503470CA, CAALFM_C602650CA, CAALFM_C603390WA, CAALFM_C603540WA, CAALFM_C604110WA, CAALFM_C700230WA, CAALFM_CR04610CA, CAALFM_CR04760CA, CAALFM_CR04920WA, CAALFM_CR05480WA, CAALFM_CR08610WA, CAN1, CTP1, DAL5, DAL52, DAL8, DAL9, FAT1,
FRP3, FRP5, FRP6, GAP1, GAP2, GNP2, GPT1, HGT17, HNM1, HNM4, MUP1, PXA1, PXA2, RUT1, SFC1, SLY41, TPO5, UGA4, UGA6, VHT1, YMC1, YMC2

Identifier: GO:0046943
Parent terms: is a transmembrane transporter activity
Child terms with annotated genes: sulfur amino acid transmembrane transporter activity (1); dicarboxylic acid transmembrane transporter activity (11); monocarboxylic acid transmembrane transporter activity (29); tricarboxylic acid transmembrane transporter activity (3); aromatic amino acid transmembrane transporter activity (5); L-amino acid transmembrane transporter activity (23); gamma-aminobutyric acid transmembrane transporter activity (9); glycine transmembrane transporter activity (3); sialate:monoatomic cation symporter activity (2); secondary active monocarboxylate transmembrane transporter activity (1); branched-chain amino acid transmembrane transporter activity (2)
